SON (SON DNA and RNA binding protein)
Homo sapiens, ChEA3 tissue library, retina

Content: genes co-expressed with the factor in samples of this tissue

Co-expressed genes (300):
TTC3, ZNF550, PAXBP1, DDX17, RBM39, ZNF417, SRRM2, SPIN3, ADNP, DNAAF9, CYP2D6, ZNF841, EWSR1, HMGN1, LTN1, THOC2, VEZF1, SRSF6, OFD1, ZNF507, ZNF337, LRRC37B, ZMAT1, ATRX, DDX5,
RBBP6, CECR2, RP4-669P10.19, RAB11FIP1P1, ZNF776, GSE1, ZNF551, KIZ, GPATCH8, YPEL1, NINL, BRWD3, PCDH19, MTCL2, ZNF134, ZNF586, RALGAPB, RGL4, MARF1, NPEPPS, CARD8, HNRNPA2B1, CRKL, SS18L1, CCP110,
CH17-258A22.4, CASC3, CTCF, PAFAH1B1, DLG3, LUC7L3, ZNF154, OGT, SUGP2, DDX42, SETD5, RP5-981L23.2, RBMX, ARK2C, POLR3F, ZNF83, VN1R108P, RALGAPA2, LRRC37BP1, ZNF211, CBFA2T2, DCAF7, CEP95, DYNC1LI2, ADARB1,
SPIN4, ACIN1, ZNF781, ZNF227, TAF4, UBXN7, KIAA0753, ZIC3, GABPA, ILF3, EIF4G2, ZCCHC14, TCP11X2, KDM6A, ZNF711, HNRNPA3, MSL1, MBTD1, NCBP3, ZNF528, ZNF175, LGI4, ZNF146, GOLGA6L9, RAD21,
CHD2, TRIM44, IQCN, ZNF45, RFPL3S, UPF3B, ZNF260, STX16-NPEPL1, POGZ, WSB1, SCAF4, RHBDL3, ZNF491, SCML2P2, ZNF137P, MTMR3, ZNF606, MTMR4, SYNRG, KMT2E, ZNF532, RBM6, DCAF8, SMIM17, ZSCAN29,
GCNT1P1, SCML2, ZNF749, ZNF160, ZNF182, HNRNPH3, TEX14BP, SRSF5, DPY19L3, TRA2A, MYT1, CBX1, INSM1, ZNF397, PAK5, SEZ6L, CTC-523E23.10, ZNF318, TTC28, MMD, RTF1, SNRNP200, TP53BP1, GPRASP3, YWHAE,
SMAD4, NREP, RFX7, NHS, NEXMIF, PHF6, HMGXB4, CPSF7, RP11-266L9.6, TTI1, TIAL1, C21orf91, PAPOLA, SRRD, ZNF404, RBM25, PLP1, MUM1, TMEM121B, PHC1, CCNG2, ZIK1, DNMT3B, FNBP4, TRAPPC13P1,
PKNOX1, CNOT6, SETBP1, HELZ, TOX3, SPAG9, ZKSCAN2, ZNF266, NXF2B, ZCCHC18, GSK3B, RP11-242D8.2, ZNF833P, ZNF112, KANSL1, VSTM2B, TFCP2, FBXO11, CGGBP1, PNISR, OGA, SMG7, CSRNP2, DCTN5, CRAMP1,
THOC1, TARDBP, SRRM4, PAK3, USP43, FUS, ZNF285BP, YTHDC1, SRSF11, ZNF738, GABPB1, RAE1, NOVA2, CTC1, RPGR, RTL5, CACNG5, RBM41, PPP1R21, POLI, SRRM1, ZNF587, HNRNPK, ZNF253, HNRNPD,
LATS1, GTF2IP4, ZKSCAN8, NCOA5, NCOA6, RAB28P5, ZC3H11A, MYEF2, CCDC117, CASK, CCNI, DDX39B, CTC-523E23.9, CELF1, MAGOH2P, SAFB, NCAM1, RHOT1, ZNF846, TCAF1, HEATR6, SEPTIN6, DYRK1A, RNF38, PHF10,
CLK1, ATOSA, SPRY3, RBL2, TAOK1, BRD7, ZNF671, SUZ12, SLC25A36, PMEPA1, RBM33, GTF2IP1, BRPF3, ARHGEF7, PRPF38B, ZNF559-ZNF177, OLIG2, LUC7L2, HNRNPUL2, TCF12, ZNF443, MSI2, WASH5P, NONO, ZNF609,
NALF2, BCOR, KDM2A, RSRC2, SLC25A27, RPL23AP81, ZNF616, RP11-835E18.4, ZNF558, MYO15B, PIP4K2B, TIA1, CHD6, SCN3B, USP7, ELMO2, CDK5R1, LL22NC03-80A10.6, HNRNPDL, PHF21B, ZNF737, DCP1A, KIAA0408, IGLV5-52, MAGEA8
